GO term: structural constituent of cytoplasmic lattice
Species: Rattus norvegicus
Database: Gene Ontology annotations
Description: The action of a molecule that contributes to the structural integrity of cytoplasmic lattice of the the mammalian ooplasm.
Identifier: GO:0140094
Parent terms: is a structural molecule activity
Aspect: molecular function
Evidence codes: IEA electronic annotation; ISO sequence orthology; ISS sequence or structural similarity

Genes annotated directly (5):
- Khdc3 (KH domain containing 3, subcortical maternal complex member): enables, ISS; ISO
- Nlrp5 (NLR family, pyrin domain containing 5): enables, ISO
- Ooep (oocyte expressed protein): enables, ISO
- Padi6 (peptidyl arginine deiminase 6): enables, IEA; ISO
- Tle6 (TLE family member 6, subcortical maternal complex member): enables, ISO
